Organism: Saccharomyces cerevisiae S288C
Source: Gene Ontology annotations
Aspect: molecular function
Evidence codes: IDA direct assay

Genes annotated directly (1):
- ARG82 (inositol polyphosphate multikinase): enables, IDA PMID:11311242

GO term: inositol-1,3,4,5-tetrakisphosphate 6-kinase activity
Catalysis of the reaction: 1D-myo-inositol 1,3,4,5-tetrakisphosphate + ATP = 1D-myo-inositol 1,3,4,5,6-pentakisphosphate + ADP + H+.
Identifier: GO:0000825
Synonyms: inositol 1,3,4,5-tetrakisphosphate 6-kinase activity
Parent terms: is a inositol tetrakisphosphate kinase activity
